Organism: Homo sapiens
Source: miEAA, miRWalk GO mature

microRNAs (105):
- hsa-miR-146a-5p
- hsa-miR-744-5p
- hsa-miR-30a-5p
- hsa-miR-122-5p
- hsa-miR-16-5p
- hsa-miR-23a-3p
- hsa-miR-149-5p
- hsa-miR-148a-3p
- hsa-miR-196b-5p
- hsa-miR-18a-3p
- hsa-miR-1180-3p
- hsa-let-7b-5p
- hsa-miR-22-3p
- hsa-miR-193b-3p
- hsa-miR-135a-5p
- hsa-miR-17-3p
- hsa-miR-1301-3p
- hsa-miR-1236-3p
- hsa-miR-98-5p
- hsa-miR-23b-3p
- hsa-miR-877-3p
- hsa-miR-378a-3p
- hsa-miR-21-5p
- hsa-miR-92b-5p
- hsa-miR-25-3p
- hsa-miR-148b-3p
- hsa-miR-128-3p
- hsa-miR-101-3p
- hsa-miR-19b-3p
- hsa-miR-320a-3p
- hsa-miR-328-3p
- hsa-miR-373-3p
- hsa-miR-96-5p
- hsa-miR-450a-1-3p
- hsa-miR-124-3p
- hsa-miR-221-3p
- hsa-miR-1226-3p
- hsa-miR-183-5p
- hsa-miR-423-3p
- hsa-miR-361-5p
- hsa-miR-32-5p
- hsa-miR-196a-5p
- hsa-miR-324-5p
- hsa-miR-19a-3p
- hsa-miR-1260b
- hsa-miR-100-5p
- hsa-miR-1296-5p
- hsa-miR-423-5p
- hsa-miR-562
- hsa-miR-3196
- hsa-miR-130b-3p
- hsa-miR-874-3p
- hsa-miR-455-3p
- hsa-miR-28-5p
- hsa-let-7e
- hsa-miR-615-3p
- hsa-miR-375-3p
- hsa-miR-18a-5p
- hsa-miR-222-3p
- hsa-miR-652-3p
- hsa-miR-31-5p
- hsa-miR-26b-5p
- hsa-miR-181b-5p
- hsa-miR-92b-3p
- hsa-let-7e-5p
- hsa-miR-877-5p
- hsa-let-7d-5p
- hsa-miR-197-3p
- hsa-miR-502-3p
- hsa-miR-135b-5p
- hsa-miR-505-3p
- hsa-miR-92a-3p
- hsa-miR-30a-3p
- hsa-miR-769-5p
- hsa-miR-27a-3p
- hsa-miR-484
- hsa-miR-1-3p
- hsa-miR-151a-3p
- hsa-miR-339-5p
- hsa-miR-181a-5p
- hsa-miR-142-3p
- hsa-miR-30c-5p
- hsa-miR-215-5p
- hsa-miR-15b-5p
- hsa-miR-296-3p
- hsa-miR-20a-5p
- hsa-miR-378a-5p
- hsa-miR-93-5p
- hsa-miR-192-5p
- hsa-miR-744-3p
- hsa-miR-125a-5p
- hsa-miR-155-5p
- hsa-miR-103a-3p
- hsa-miR-99a-5p
- hsa-miR-25-5p
- hsa-miR-10a-5p
- hsa-miR-34a-5p
- hsa-miR-186-5p
- hsa-miR-93-3p
- hsa-miR-106b-5p
- hsa-miR-92a-1-5p
- hsa-miR-331-3p
- hsa-miR-335-5p
- hsa-miR-24-3p
- hsa-miR-210-3p

microRNA set: GO0000776 kinetochore
